chromatin lock complex
Bos taurus, Gene Ontology annotations

A chromatin silencing complex that binds and bridges separate nucleosomal histones resulting in heterochromatin assembly and chromatin looping.

Identifier: GO:0061793
Parent terms: is a chromatin silencing complex
Aspect: cellular component
Evidence codes: IEA electronic annotation

Genes annotated directly (1):
- RB1 (RB transcriptional corepressor 1): part of, IEA
